PMC3982918 F1
Homo sapiens, Enrichr library PFOCR Pathways 2023

Study: PMC3982918
Set type: genes read from a pathway figure of a published paper
Resource: https://pfocr.wikipathways.org/

Genes (11):
- DLL3 (delta like canonical Notch ligand 3)
- DLL4 (delta like canonical Notch ligand 4)
- NOTCH1 (notch receptor 1)
- JAG2 (jagged canonical Notch ligand 2)
- JAG1 (jagged canonical Notch ligand 1)
- NOTCH2 (notch receptor 2)
- DLL1 (delta like canonical Notch ligand 1)
- NOTCH3 (notch receptor 3)
- MYC (MYC proto-oncogene, bHLH transcription factor)
- NOTCH4 (notch receptor 4)
- FURIN (furin, paired basic amino acid cleaving enzyme)
